# clathrin-dependent synaptic vesicle endocytosis

Organism: Danio rerio
Source: Gene Ontology annotations
Aspect: biological process
Evidence codes: IBA biological aspect of ancestor

Clathrin-dependent endocytosis of presynaptic membrane regions comprising synaptic vesicles' membrane constituents. This is a relatively slow process occurring in the range of tens of seconds.

Genes annotated directly (2):
- itsn2a (intersectin 2a): involved in, IBA
- itsn1 (intersectin 1 (SH3 domain protein)): involved in, IBA

Identifier: GO:0150007
Parent terms: is a intracellular transport; is a synaptic vesicle endocytosis; is a clathrin-dependent endocytosis; is a vesicle-mediated transport in synapse; part of synaptic vesicle recycling via endosome
